Therapeutic Target Database, clinical trial target

Drugs by highest clinical status
Phase 1: Enavatuzumab

Function: Weak inducer of apoptosis in some cell types. Promotes angiogenesis and the proliferation of endothelial cells. May modulate cellular adhesion to matrix proteins. Receptor for TNFSF12/TWEAK.
Class: Cytokine receptor
Synonyms: TweakR; Tweak-receptor; Tumor necrosis factor receptor superfamily member 12A; Fibroblast growth factor-inducible immediate-early response protein 14; FN14; FGF-inducible 14; CD266
Gene: TNFRSF12A
Target: TNF superfamily receptor 12A (TNFRSF12A)
